HAAO
Homo sapiens, miEAA, miRTarBase mature

microRNAs (30):
hsa-miR-6770-5p, hsa-miR-1252-5p, hsa-miR-3132, hsa-miR-6721-5p, hsa-miR-146a-5p, hsa-miR-4795-5p, hsa-miR-4644, hsa-miR-4781-5p, hsa-miR-4773, hsa-miR-6781-5p, hsa-miR-3529-5p, hsa-miR-6835-5p, hsa-miR-3919, hsa-miR-146b-5p, hsa-miR-185-5p, hsa-miR-744-5p, hsa-miR-589-5p, hsa-miR-4306, hsa-miR-7153-5p, hsa-miR-4770, hsa-miR-197-5p, hsa-miR-379-5p, hsa-miR-6088, hsa-miR-6502-3p, hsa-miR-128-1-5p,
hsa-miR-5192, hsa-miR-4722-5p, hsa-miR-128-2-5p, hsa-miR-4787-5p, hsa-miR-143-3p
